# positive regulation of hydrolase activity (GO:0051345)

Organism: Mus musculus
Source: miEAA, GO Annotations indirect mature

microRNAs (14):
- mmu-miR-466j
- mmu-miR-340-5p
- mmu-miR-466n-5p
- mmu-miR-466i-5p
- mmu-miR-466l-5p
- mmu-miR-466m-5p
- mmu-miR-466k
- mmu-miR-871-5p
- mmu-miR-452-3p
- mmu-miR-181a-5p
- mmu-miR-466h-5p
- mmu-miR-669m-5p
- mmu-miR-466d-5p
- mmu-miR-5104
